# Muscle Fiber Atrophy

Organism: Homo sapiens
Source: Harmonizome dataset DisGeNET Gene-Disease Associations
Set type: disease
Association: gene-disease associations curated from genetic association studies
Measurement: genetic association by data aggregation from genome-wide association and other genetic association studies

Genes (16):
LMNA SELENON SYNE1 SYNE2 ACTA1 MAP3K20 FHL1 TPM3 EMD ITGA7 RYR1 TPM2 HACD1 AFG3L2 TMEM43 MYL2

Link: https://www.disgenet.org/browser/0/1/0/C1864580
